heart trabecula formation
Bos taurus, Gene Ontology annotations

The process of creating a trabecula in the heart. A trabecula is a tissue element in the form of a small beam, strut or rod.

Identifier: GO:0060347
Synonyms: cardiac trabecula formation; cardiac trabeculation; heart trabeculation
Parent terms: is a trabecula formation; part of cardiac chamber morphogenesis; part of heart trabecula morphogenesis
Aspect: biological process
Evidence codes: IBA biological aspect of ancestor; IEA electronic annotation; ISA sequence alignment; ISS sequence or structural similarity

Genes annotated directly (4):
- ADGRG6 (adhesion G protein-coupled receptor G6): involved in, IBA
- BMP10 (bone morphogenetic protein 10): involved in, IEA
- TEK (TEK receptor tyrosine kinase): involved in, ISS
- FKBP1A (FKBP prolyl isomerase 1A): involved in, ISA PMID:11341768
